# Enteroendocrine Cell Intestinal Crypt Mouse

Organism: Mus musculus
Source: Enrichr library CellMarker 2024
Set type: marker genes of a cell type
Resource: http://bio-bigdata.hrbmu.edu.cn/CellMarker/

Genes (124):
Polr2k Parp1 Cldn15 Dynap Rbms3 Rfx6 Gstm3 Crip1 MT2A Pcsk1 Suox Gspt1 Tceal9 Pla2g2f Bex3 Neurod1 Ly6e Actg1 Maged1 ADH1A Clps Khk Scn3a Alpi Insm1
Mtch1 Gna11 Aldh1a1 Slc5a1 Prxl2a Lcorl Rundc3a Cck Cacna1a Cd63 C2cd4b Aplp1 Etnk1 Chga Nr4a1 Fos Gapdh Aldob Papss2 Phip Pappa2 Igfbp2 Msx1 Dmbt1 Gpx1
Mttp Apoa4 Hdc Egr1 Hmgn3 Tac1 Nol3 Cacna2d1 Pigr Atp6v1b2 Foxa1 Fabp2 Sgcg Tspo Cplx2 KLK2 Apoc3 Olfm1 Runx1t1 Tpbg Celf3 Tph1 Ptprn Neb Neurog3
Hopx Ets1 Rasd1 Gng4 Gadd45g Ucn3 Fev Fabp1 Gstm1 Pam Elapor1 Gsta4 Vim Cyb5a Slc18a1 Dnajc12 Nfasc Zc3h12a Ldha Atp1a1 Tuba1a Fbln2 Ang Map1b Itm2c
Chgb Prap1 Gfra3 Fxyd3 Mdh2 Hepacam2 Btg2 Gsta1 Guca2b Cpe Mgam Mgll Sstr1 Nkx2-2 Cxxc5 Fth1 Pcsk1n Tkfc Ptprn2 Reg4 Gpx4 Pkdcc Apoa1 Lypd8
